Organism: Homo sapiens
Source: DisGeNET, all sources
Class: Disease or Syndrome

Score 0.1 to 0.3 (11):
CARD11, SH2D1A, ZAP70, XIAP, IL7R, KRAS, NRAS, PRKCD, ARPC1B, RNASEH2B, LMNB2

Score below 0.1, mostly text-mined (67):
- TRBV20OR9-2 (T cell receptor beta variable 20/OR9-2 (non-functional))
- IL2 (interleukin 2)
- CCND1 (cyclin D1)
- FCGR3A (Fc gamma receptor IIIa)
- FCGR3B (Fc gamma receptor IIIb)
- IGH (immunoglobulin heavy locus)
- NCAM1 (neural cell adhesion molecule 1)
- B3GAT1 (beta-1,3-glucuronyltransferase 1)
- IGHV3OR16-7 (immunoglobulin heavy variable 3/OR16-7 (pseudogene))
- IGHV3-69-1 (immunoglobulin heavy variable 3-69-1 (pseudogene))
- LOC102723407 (immunoglobulin heavy variable 4-38-2-like)
- LOC102724971 (putative V-set and immunoglobulin domain-containing-like protein IGHV4OR15-8)
- CD19 (CD19 molecule)
- HLA-DRB1 (major histocompatibility complex, class II, DR beta 1)
- TP53 (tumor protein p53)
- ADA (adenosine deaminase)
- ANG (angiogenin)
- FAS (Fas cell surface death receptor)
- AR (androgen receptor)
- BCL2 (BCL2 apoptosis regulator)
- BCR (BCR activator of RhoGEF and GTPase)
- CBL (Cbl proto-oncogene)
- CD5 (CD5 molecule)
- CD14 (CD14 molecule)
- CD27 (CD27 molecule)
- CD28 (CD28 molecule)
- CD38 (CD38 molecule)
- CEL (carboxyl ester lipase)
- CSF2 (colony stimulating factor 2)
- FCER2 (Fc epsilon receptor II)
- CBLIF (cobalamin binding intrinsic factor)
- GNAZ (G protein subunit alpha z)
- IL5 (interleukin 5)
- CXCL8 (C-X-C motif chemokine ligand 8)
- ITGA4 (integrin subunit alpha 4)
- ITGAE (integrin subunit alpha E)
- ITGAM (integrin subunit alpha M)
- ITGAX (integrin subunit alpha X)
- LAMC2 (laminin subunit gamma 2)
- MDM2 (MDM2 proto-oncogene)
- MME (membrane metalloendopeptidase)
- MTR (5-methyltetrahydrofolate-homocysteine methyltransferase)
- MYC (MYC proto-oncogene, bHLH transcription factor)
- MYD88 (MYD88 innate immune signal transduction adaptor)
- SERPINA5 (serpin family A member 5)
- PIM1 (Pim-1 proto-oncogene, serine/threonine kinase)
- PTPRC (protein tyrosine phosphatase receptor type C)
- RFC1 (replication factor C subunit 1)
- CCL5 (C-C motif chemokine ligand 5)
- SLC19A1 (solute carrier family 19 member 1)
- STAT3 (signal transducer and activator of transcription 3)
- TGFB1 (transforming growth factor beta 1)
- THPO (thrombopoietin)
- TNF (tumor necrosis factor)
- LAP (Laryngeal adductor paralysis)
- TCL1A (TCL1 family AKT coactivator A)
- PDLIM7 (PDZ and LIM domain 7)
- LONP1 (lon peptidase 1, mitochondrial)
- TCL1B (TCL1 family AKT coactivator B)
- DLEU1 (deleted in lymphocytic leukemia 1)
- SLC27A5 (solute carrier family 27 member 5)
- NRM (nurim)
- IGHV3-23 (immunoglobulin heavy variable 3-23)
- IGHV1-2 (immunoglobulin heavy variable 1-2)
- PARP9 (poly(ADP-ribose) polymerase family member 9)
- SAMD9L (sterile alpha motif domain containing 9 like)
- RN7SL263P (RNA, 7SL, cytoplasmic 263, pseudogene)

Disease: Lymphocytosis
UMLS: C0024282
